zip-8 (bZIP transcription factor 8)
Caenorhabditis elegans, ChIP-Atlas target genes

Method: ChIP-seq peaks within 1 kb of the transcription start site, averaged over public experiments; at most 1,000 genes are listed

Genes ranked by mean peak score (386):
lido-8, Y53F4B.26, Y53F4B.7, F33H12.1, egl-5, T23B5.3, ptr-18, spe-48, spgt-1, abt-2, F54E7.6, C39B5.2, daf-2, C25F9.2, W10C8.6, acdh-6, T24E12.2, trxr-1, col-129, C01G6.3, ctn-1, zip-8, K12H4.7, hot-2, daf-4,
pop-1, shc-1, cutl-20, F26H9.5, lido-14, efhd-1, bath-27, sre-9, laat-1, gfrp-1, che-14, R07D5.2, C43G2.3, F43C11.7, srz-31, F35C8.5, F31D5.6, msp-55, acr-5, F56H6.2, lact-5, lin-18, Y65B4BL.1, plg-1, F44E2.9,
cest-4, C17H12.11, C14A6.12, ucp-4, acl-14, F49D11.10, unc-64, slr-2, K05C4.8, ins-28, ocr-1, srw-82, F49C12.7, K12C11.5, osg-1, crls-1, bra-2, F23H11.5, scpl-3, gbb-2, Y50C1A.2, blos-1, best-18, F31E3.2, sld-5,
gly-15, fbxb-45, ugt-24, spe-47, Y65B4A.2, K10C9.4, M03B6.4, bath-29, taf-9, ces-2, ZK909.6, Y71G12B.5, his-4, his-3, his-2, his-1, sdz-28, sex-1, Y19D10A.5, C01B4.8, K09E2.3, K09E2.2, test-1, F52B5.7, rpn-6.1,
F57B9.1, ksr-2, ZK177.9, ZK177.2, ilys-4, panl-2, srx-16, pak-2, egg-6, unc-34, npr-15, F49D11.2, F49D11.11, ipmk-1, mog-7, Y62E10A.3, C35D10.12, orc-1, dhs-11, pals-27, mxl-1, nhr-57, glrx-21, asic-2, T05C7.5,
fdr-1, C49C8.1, Y71F9AL.7, Y82E9BR.20, Y82E9BR.10, Y43F8B.24, Y43F8B.14, Y43F8B.13, unc-119, dyci-1, C53D5.5, C05D10.4, glb-22, K08B12.1, pat-12, try-10, his-50, his-49, his-28, his-27, fnip-2, T03G6.1, nlp-40, npp-13, srh-127,
mdf-2, B0244.16, tbx-37, col-130, casc-3, msra-1, his-9, his-44, his-26, his-25, his-15, his-14, his-13, his-11, his-10, Y8A9A.3, mog-3, snx-6, Y71F9AR.2, Y43F8B.2, K11D2.4, tbca-1, nsun-4, Y80D4G.2, Y54G2A.26,
H43E16.1, mrp-2, bir-1, F22G12.4, tag-273, Y69H2.9, R07E5.4, srt-4, cisd-3.2, Y73B6BL.29, Y67D2.5, Y67D2.2, clec-187, lbp-5, C14A4.6, F09B12.3, nhr-2, K04G2.7, comt-3, sem-2, Y50D4A.10, twk-45, srw-55, gsk-3, M03E7.2,
C02B4.3, mel-46, lsy-13, nssp-37, str-38, bath-37, T23D5.3, ccep-135, dnc-4, pcyt-2.1, C06E2.2, glb-14, Y37E3.30, F33H2.3, gldr-2, sto-1, lam-2, Y37D8A.16, btb-4, bath-5, ZC53.2, Y43C5B.2, C14C6.13, F46F11.7, Y41D4B.24,
F19F10.14, K09C4.5, F19B10.10, unc-5, mbk-2, ugt-48, nhx-3, lab-1, F44F1.4, C03D6.9, dmsr-5, coq-8, C35D10.5, C35D10.17, C35D10.10, mex-3, aass-1, srx-4, ben-1, Y66H1A.5, W03C9.6, K07A3.3, C55B6.5, srd-43, slcr-46.3,
mob-1, W09C5.12, ubl-5, str-84, bckd-1B, athp-3, F27D4.8, C04F12.7, tlk-1, gln-3, ftn-2, bus-24, spch-2, clec-9, Y40B10A.9, K11H12.5, K11H12.4, K11H12.10, C24D10.4, C03B1.10, Y66H1A.8, M04G7.5, M04G7.1, phf-10, nhr-15,
egl-27, mtre-1, F15H10.8, W03A5.1, fbxc-54, F23F1.5, ref-2, maea-1, W09G3.6, fbxl-4, efsc-1, T02E1.2, C26H9A.3, ceh-16, C08B6.10, sul-2, mig-13, dop-1, K11H12.11, tpst-1, pals-5, Y49G5B.1, Y48G1BR.1, srt-6, msp-78,
kpc-1, C34C12.6, slc-17.6, atg-2, cmt-1, hil-4, ins-26, C14A6.13, dod-23, Y17D7C.2, Y116A8C.25, T27F7.12, F15B9.8, srh-129, pygl-1, nth-1, gla-3, dhs-3, Y39B6A.34, nol-53, R10E4.7, R10E4.6, M02D8.7, spig-9, F14F9.2,
F09C8.2, frm-5.2, F15B9.10, ugt-28, klf-1, clec-165, Y66A7A.9, Y66A7A.4, F38A1.11, C34C6.3, dhhc-12, ced-3, ZK1053.4, Y73F4A.3, Y39A1A.2, F10C1.9, fbxa-75, dbd-14, trf-1, nhr-204, afmd-2, Y82E9BR.14, W03F11.4, C04C3.14, ncx-6,
edc-4, Y47G6A.21, Y81G3A.4, Y51A2B.5, Y51A2B.4, trul-1, his-40, his-38, C23G10.1, B0432.9, R05D3.9, C32B5.7, F41H8.2, mcm-2, epg-3, tyr-5, grl-4, fbxb-25, Y54H5A.2, lipl-6, Y116A8C.27, vig-1, marc-4, R02D5.24, nssp-78,
dbd-16, T24B8.4, spl-1, cpz-1, C28H8.8, jmjd-3.2, srt-28, tir-1, rpl-38, trf-2, cdc-25.2
